# Congenital Nystagmus

Organism: Homo sapiens
Source: Harmonizome dataset DisGeNET Gene-Disease Associations
Set type: disease
Association: gene-disease associations curated from genetic association studies
Measurement: genetic association by data aggregation from genome-wide association and other genetic association studies

A pathologic nystagmus, present at birth, characterized by involuntary, rhythmic eye movements; oscillations are usually horizontal in direction. (Human Disease Ontology, DOID_9649)

Genes (15):
CEP290, AHR, BLOC1S6, FGFR2, GJA8, FRMD7, GJC2, ATF6, MC1R, TULP1, CASK, PAX6, GPR143, TBC1D24, LRP5

Link: https://www.disgenet.org/browser/0/1/0/C0700501
